Organism: Homo sapiens
Source: miEAA, GO Annotations indirect mature

microRNAs (27):
- hsa-miR-6511a-3p
- hsa-miR-125a-5p
- hsa-miR-615-3p
- hsa-miR-130a-3p
- hsa-miR-346
- hsa-miR-548as-3p
- hsa-miR-568
- hsa-miR-135a-5p
- hsa-miR-195-5p
- hsa-miR-197-3p
- hsa-miR-103b
- hsa-miR-8485
- hsa-miR-3614-3p
- hsa-miR-335-5p
- hsa-miR-216a-5p
- hsa-miR-204-5p
- hsa-miR-16-5p
- hsa-miR-124-3p
- hsa-miR-4705
- hsa-miR-24-3p
- hsa-miR-6511b-3p
- hsa-miR-5692a
- hsa-miR-125b-5p
- hsa-miR-4284
- hsa-miR-10a-5p
- hsa-miR-101-3p
- hsa-miR-375-3p

microRNA set: positive regulation of NK T cell proliferation (GO:0051142)
